Organism: Danio rerio
Source: Alliance of Genome Resources disease annotations
Evidence codes: IEA electronic annotation

Associated genes (1):
- cldn3d (claudin 3d): implicated via orthology, IEA based on CLDN9 (Hsa)

Disease: autosomal recessive nonsyndromic deafness 116
An autosomal recessive nonsyndromic deafness that has material basis in homozygous or compound heterozygous mutation in the CLDN9 gene on chromosome 16p13.3.
Identifier: DOID:0112162
Synonyms: autosomal recessive deafness 116; CLDN9-RELATED CONDITION; DFNB116; HEARING LOSS, AUTOSOMAL RECESSIVE 116
Parent terms: is a autosomal recessive nonsyndromic deafness
